Organism: Homo sapiens
Source: miEAA, miRWalk GO mature

microRNAs (8):
hsa-let-7d-5p hsa-miR-122-5p hsa-miR-16-5p hsa-miR-218-5p hsa-miR-24-3p hsa-miR-374b-5p hsa-miR-423-3p hsa-miR-484

microRNA set: GO0060586 multicellular organismal iron ion homeostasis
